microRNA set: xenobiotic catabolic process (GO:0042178)
Species: Rattus norvegicus
Database: miEAA, GO Annotations indirect mature

microRNAs (1):
rno-miR-34a-5p
